long-chain fatty acyl-CoA binding (GO:0036042)
Mus musculus, miEAA, GO Annotations indirect mature

microRNAs (22):
- mmu-miR-10a-5p
- mmu-miR-10b-5p
- mmu-miR-1195
- mmu-miR-1199-5p
- mmu-miR-17-5p
- mmu-miR-298-5p
- mmu-miR-3066-5p
- mmu-miR-3082-5p
- mmu-miR-3089-5p
- mmu-miR-324-3p
- mmu-miR-339-5p
- mmu-miR-376c-3p
- mmu-miR-453
- mmu-miR-466b-3p
- mmu-miR-466c-3p
- mmu-miR-466l-3p
- mmu-miR-466p-3p
- mmu-miR-665-3p
- mmu-miR-706
- mmu-miR-709
- mmu-miR-804
- mmu-miR-876-5p
